Organism: Rattus norvegicus
Source: Gene Ontology annotations
Aspect: biological process
Evidence codes: ISO sequence orthology

Genes annotated directly (2):
- Cdh2 (cadherin 2): acts upstream of or within, ISO
- Tpbg (trophoblast glycoprotein): acts upstream of or within, ISO

Further genes annotated to more specific terms (45):
- Cfl1 (cofilin 1)
- Sema3c (semaphorin 3C)
- Sema3d (semaphorin 3D)
- Twist1 (twist family bHLH transcription factor 1)
- Shh (sonic hedgehog signaling molecule)
- Coro1c (coronin 1C)
- Fgf19 (fibroblast growth factor 19)
- Smo (smoothened, frizzled class receptor)
- Sema3f (semaphorin 3F)
- Erbb4 (erb-b2 receptor tyrosine kinase 4)
- Ankrd11 (ankyrin repeat domain 11)
- Zeb2 (zinc finger E-box binding homeobox 2)
- Radil (Rap associating with DIL domain)
- Ovol2 (ovo-like zinc finger 2)
- Kitlg (KIT ligand)
- Phox2b (paired-like homeobox 2b)
- Nrp2 (neuropilin 2)
- Ret (ret proto-oncogene)
- Gdnf (glial cell derived neurotrophic factor)
- Pitx2 (paired-like homeodomain 2)
- Hif1a (hypoxia inducible factor 1 subunit alpha)
- Sox8 (SRY-box transcription factor 8)
- Pax6 (paired box 6)
- Sema3a (semaphorin 3A)
- Lama5 (laminin subunit alpha 5)
- Tbx1 (T-box transcription factor 1)
- Edn1 (endothelin 1)
- Edn3 (endothelin 3)
- Ednrb (endothelin receptor type B)
- Htr2b (5-hydroxytryptamine receptor 2B)
- Isl1 (ISL LIM homeobox 1)
- Nrtn (neurturin)
- Gfap (glial fibrillary acidic protein)
- Gbx2 (gastrulation brain homeobox 2)
- Nrp1 (neuropilin 1)
- Fn1 (fibronectin 1)
- Phactr4 (phosphatase and actin regulator 4)
- Efnb1 (ephrin B1)
- Folr1 (folate receptor alpha)
- Hand2 (heart and neural crest derivatives expressed 2)
- Acvr1 (activin A receptor type 1)
- Pax3 (paired box 3)
- Ednra (endothelin receptor type A)
- Cdc42 (cell division cycle 42)
- Sox10 (SRY-box transcription factor 10)

GO term: mesenchymal cell migration
The orderly movement of a mesenchymal cell from one site to another, often during the development of a multicellular organism.
Identifier: GO:0090497
Parent terms: is a ameboidal-type cell migration
Child terms with annotated genes: neural crest cell migration (45)
